Organism: Rattus norvegicus
Source: MSigDB C2, Enrichment Map gene sets
Note: members projected from human orthologs

Genes (13):
- Vhl (von Hippel-Lindau tumor suppressor)
- Asph (aspartate-beta-hydroxylase)
- Edn1 (endothelin 1)
- Jun (Jun proto-oncogene, AP-1 transcription factor subunit)
- Vegfa (vascular endothelial growth factor A)
- Epo (erythropoietin)
- Hif1a (hypoxia inducible factor 1 subunit alpha)
- Hsp90aa1 (heat shock protein 90 alpha family class A member 1)
- Nos3 (nitric oxide synthase 3)
- Arnt (aryl hydrocarbon receptor nuclear translocator)
- Cops5 (COP9 signalosome subunit 5)
- P4hb (prolyl 4-hydroxylase subunit beta)
- Creb1 (cAMP responsive element binding protein 1)

Pathway: BIOCARTA_HIF_PATHWAY
